# thymus epithelium morphogenesis

Organism: Bos taurus
Source: Gene Ontology annotations
Aspect: biological process
Evidence codes: IBA biological aspect of ancestor; IEA electronic annotation

The process in which the thymus epithelium is generated and organized.

Genes annotated directly (1):
- AIRE (autoimmune regulator): involved in, IBA; IEA

Identifier: GO:0097536
Synonyms: thymic epithelium morphogenesis
Parent terms: is a morphogenesis of an epithelium; part of thymus development
